Organism: Mus musculus
Source: miEAA, miRTarBase mature

microRNAs (6):
mmu-miR-24-3p, mmu-miR-301b-3p, mmu-miR-425-5p, mmu-miR-19b-3p, mmu-miR-149-5p, mmu-miR-26a-5p

microRNA set: Fkbp1b
